GO term: Golgi to vacuole transport
Species: Candidozyma auris
Database: Gene Ontology annotations
Description: The directed movement of substances from the Golgi to the vacuole.
Identifier: GO:0006896
Synonyms: Golgi to vacuole vesicle-mediated transport
Parent terms: is a post-Golgi vesicle-mediated transport; is a vacuolar transport
Aspect: biological process
Evidence codes: IEA electronic annotation

Genes annotated directly (2):
- B9J08_000666: acts upstream of or within, IEA
- B9J08_003473: acts upstream of or within, IEA
